Differentially regulated genes in naive TRIM28 KO CD4 T cells (CD62Lhi, CD44lo, CD25neg), upregulated in KO over WT
Homo sapiens, Enrichr library Enrichr Users Contributed Lists 2020

Set type: gene lists contributed by users
Resource: https://maayanlab.cloud/Enrichr

Genes (151):
TTC39B, SUSD1, CACNA1B, ZRANB3, SUGT1, SLC41A3, LIX1, RAB6B, TNFRSF1B, LYSMD2, USP11, LY6K, BTNL2, DCLK2, IKZF4, TTBK2, CHAF1B, VPS54, ALOX5AP, BHLHE40, GPR174, B4GALT1, HSD17B4, CMTM7, KCNF1,
TAF9B, ATF7IP, SNAI3, HDAC4, CEACAM16, ARHGAP20, TBC1D30, DDR1, SOCS1, RBM38, SNX27, FCHSD2, SYT11, CYTH4, RAMP3, GSTT2B, TRIM24, GRK5, EPC1, MYO5B, TMEM150C, YES1, ACSF2, CHST15, PLEKHA5,
EEA1, NARS2, FNTB, CYP2S1, CNR2, TRAF1, PGPEP1L, OSBPL3, SLC35F2, EIF4E3, CDKN2D, TRBV19, TGFB3, KLHL6, ZBTB38, ATP9A, USP41P, SH3BGRL2, DDT, SLC25A37, IL2RB, SYTL3, IFNAR2, MVD, GSTT1,
TTC7B, ANKRD55, TDRD9, BIRC3, ENC1, CAP2, JMY, DNAJC15, F12, PRR5, IGSF23, SLC45A4, TESC, MBD1, GPR34, ICAM1, BBS2, GPR68, KIF1B, ANXA5, BOLL, RAB37, NMRAL1, SLC36A3, RNF122,
CD200, DDTL, CCDC102A, RBPMS, ERGIC1, GSTT2, CHURC1-FNTB, SIPA1L2, KSR1, QPRT, PDE11A, RNF166, HSDL2, PPP1R9B, GPM6B, NFKB2, CBR3, ABCA2, DNAH12, MAN2A2, ACAA2, BCL2L14, CDC14A, USP18, OPLAH,
RYR2, AGL, CHST11, TNFRSF9, BMP7, CXCR5, CDR2L, ST6GALNAC3, GNPDA1, CPM, ACADM, BEND4, EPCAM, SPATS2, TNFRSF18, TMEM185B, MORC3, GPRIN3, DDX3X, UPK1B, SYNE3, SMPD5, DNTT, NRP1, LY6D,
CLPX
